Organism: Homo sapiens
Source: ChEA3 tissue library, adipose
Content: genes co-expressed with the factor in samples of this tissue

Co-expressed genes (300):
BRD7P2, MYO3A, OR4K8P, PRPF38AP2, EIF1P3, RP11-420K14.9, PIGFP2, IFITM5, HNRNPA1P4, ANKUB1, ACTBP8, CTD-3006G17.2, ZNF257, XXBAC-B562F10.11, FRG1EP, RP11-87C12.2, VWA5B2, MAFA, RP11-20I23.1, ANXA2P2, ASPHD2, ZNF80, EPHA10, SNORC, TEKT3,
CTD-3105H18.18, LRRTM2, PLPPR3, RP11-480I12.9, CH17-184J24.1, AHSP, RP11-603J24.9, FTH1P10, KCNMB3, LILRA5, SAMD5, PCDHB5, OR5BK1P, PON3, ESCO1, TPRXL, RBM14-RBM4, BLOC1S3, KRT8P12, RP4-791C19.1, H4C9, RP11-561B11.2, PEX39, RCOR2, MYCL,
TAF5, CYB5R2, TOR1B, DTYMK, OLR1, STAP2, MXD3, DNAJC2, HRNR, POC5, TRPV3, LBX2, UBE2Q2P2, FLT3LG, MMAA, SPTBN4, RP11-47I22.4, MAP3K12, SCNN1A, SLC18A2, RHEX, OSBPL7, VPS26C, STIL, AMT,
BCLAF3, SEPTIN1, PHACTR1, CDH12, ZBTB48, ZNF329, TMCC2, TTC21A, SBK1, RUBCNL, PYCARD, ZFP62, PSMD9, ZSWIM9, RNF121, SLC16A10, SLC10A5, PTRH2, ZNF101, TICAM2, STON2, EIF3FP3, BBS9, RP11-307A17.2, DISP2,
PITX2, ZNF559, IL17RA, COL4A6, SOX6, ZNF687, CDC42P6, PKD1L1, PDXP, WDR89, ARMH3, NEK8, H2BC9, ERI2, SUFU, ATG12, RPP14, RITA1, IFT172, CCP110, ZNF430, FPR2, TPD52, BSDC1, KIAA1614,
RSBN1L, MAST3, SIRAL1, ABCC10, AC004386.4, ZNF248, RIOK2, ST8SIA1, RFFL, CDYL, MOSPD1, KLHL2, RNF25, CPQ, QSOX2, KRI1, MORC2, POPDC1, BTBD19, PHF8, TTPAL, GMCL1, AOC4P, ACBD6, PCDHA4,
H4C16, SLC37A3, SPPL2B, ORMDL2, NOX4, NAIP, PGS1, TMC5, REC8, TMEM209, CYTH2, ETNK2, NCAPG2, DNAJC9, RSAD1, FAM120C, UBE2O, RP11-217O12.1, RBM27, SCD5, NOVA2, SLC18B1, RGS12, FGD6, PLAA,
RGS16, PTH1R, FAF1, DBP, PDZRN3, MYO10, ZNF335, CADM1, IHO1, DNAJC19, RGMA, AFF2, BRD9, OGFOD3, TLK2, PHF14, ZNF580, ZNF426, CENPC, MTX3, NRGN, RCCD1, TYW3, RP11-154D6.2, GNPDA2,
PDE3A, ZNF445, NAPG, GTF2IP20, VPS8, THTPA, TAOK3, ZDHHC16, CDC5L, NBPF26, PCIF1, CNST, DCUN1D1, DNAJC4, TANGO2, CEP250, MRPL55, GTF2E2, MTO1, C12orf57, TLK1, MBNL3, FCMR, SMC6, CASP3,
CPEB2, MARK2, BBS2, PGPEP1, ZCCHC2, NRBF2, UHRF1, RP11-354K4.1, SRGAP2B, MTHFD2P1, CRKL, PLD1, TMEM192, PLAG1, WDR13, LEPROTL1, H2BC8, LATS1, C3AR1, ARIH2, LCLAT1, EIF1B, NADK2, H4C14, ANKRD36C,
AGGF1, HEMGN, GTPBP1, ZMYM2, ANKZF1, CNIH4, FHIP1B, FGF23, FTH1P5, GTF3C3, ZNF506, PHB2, RPS6KA3, GSTM4, GOT1, JADE2, GYG1, DIP2A, GGA1, BLOC1S2, VAC14, UFD1, UBN2, UGGT1, CLASRP,
RGP1, H3C15, H3C14, PRAG1, MAP2K7, MARF1, BIVM-ERCC5, RP11-113I24.1, ARHGAP25, SMIM15, MRPL32, RPTOR, IL23A, NBPF11, NFATC2IP, FXR1, DPM1, HEXD, ATF6, SIRT1, CTD-2026D20.3, SETD1B, TRMT44, MAN1A2, MAU2

Transcription factor: ZNF99 (zinc finger protein 99)
